Organism: Homo sapiens
Source: miEAA, GO Annotations indirect mature

microRNAs (263):
hsa-let-7b-5p hsa-miR-106a-5p hsa-miR-106b-5p hsa-miR-1207-3p hsa-miR-122-5p hsa-miR-1224-3p hsa-miR-1227-3p hsa-miR-1228-3p hsa-miR-1245b-3p hsa-miR-1248 hsa-miR-125b-5p hsa-miR-1260a hsa-miR-1260b hsa-miR-1277-5p hsa-miR-1278 hsa-miR-128-3p hsa-miR-1285-3p hsa-miR-1295b-3p hsa-miR-1307-3p hsa-miR-130a-3p hsa-miR-130a-5p hsa-miR-130b-3p hsa-miR-130b-5p hsa-miR-1343-3p hsa-miR-140-3p
hsa-miR-142-3p hsa-miR-143-5p hsa-miR-1468-3p hsa-miR-150-5p hsa-miR-16-5p hsa-miR-17-5p hsa-miR-185-5p hsa-miR-186-3p hsa-miR-186-5p hsa-miR-188-3p hsa-miR-190a-3p hsa-miR-1913 hsa-miR-192-5p hsa-miR-193b-3p hsa-miR-194-3p hsa-miR-196a-3p hsa-miR-1972 hsa-miR-1976 hsa-miR-19a-3p hsa-miR-19b-3p hsa-miR-20a-5p hsa-miR-20b-5p hsa-miR-211-3p hsa-miR-214-5p hsa-miR-215-5p
hsa-miR-216a-3p hsa-miR-216b-3p hsa-miR-217-5p hsa-miR-218-5p hsa-miR-2276-5p hsa-miR-2355-5p hsa-miR-23a-3p hsa-miR-23b-3p hsa-miR-23c hsa-miR-24-3p hsa-miR-26b-5p hsa-miR-301a-3p hsa-miR-301b-3p hsa-miR-302a-3p hsa-miR-302b-3p hsa-miR-302c-3p hsa-miR-302d-3p hsa-miR-302e hsa-miR-30a-3p hsa-miR-30d-3p hsa-miR-30e-3p hsa-miR-3119 hsa-miR-3120-5p hsa-miR-3130-3p hsa-miR-3135b
hsa-miR-3163 hsa-miR-3187-3p hsa-miR-3187-5p hsa-miR-3190-5p hsa-miR-3194-5p hsa-miR-323a-5p hsa-miR-324-3p hsa-miR-329-3p hsa-miR-335-3p hsa-miR-338-3p hsa-miR-342-3p hsa-miR-346 hsa-miR-361-3p hsa-miR-3614-5p hsa-miR-362-3p hsa-miR-3652 hsa-miR-3666 hsa-miR-3675-3p hsa-miR-3681-3p hsa-miR-369-3p hsa-miR-372-3p hsa-miR-373-3p hsa-miR-374a-5p hsa-miR-374b-5p hsa-miR-375-3p
hsa-miR-377-3p hsa-miR-3926 hsa-miR-3934-5p hsa-miR-3942-3p hsa-miR-3973 hsa-miR-410-3p hsa-miR-425-3p hsa-miR-4252 hsa-miR-4269 hsa-miR-4282 hsa-miR-4284 hsa-miR-4288 hsa-miR-4295 hsa-miR-4310 hsa-miR-4313 hsa-miR-4423-5p hsa-miR-4430 hsa-miR-4432 hsa-miR-4433a-3p hsa-miR-4435 hsa-miR-450b-3p hsa-miR-4530 hsa-miR-4534 hsa-miR-4537 hsa-miR-454-3p
hsa-miR-4638-5p hsa-miR-4639-3p hsa-miR-4645-5p hsa-miR-4653-3p hsa-miR-4662a-3p hsa-miR-4668-3p hsa-miR-4671-3p hsa-miR-4673 hsa-miR-4684-5p hsa-miR-4701-5p hsa-miR-4710 hsa-miR-4722-3p hsa-miR-4731-5p hsa-miR-4738-3p hsa-miR-4743-3p hsa-miR-4755-3p hsa-miR-4778-5p hsa-miR-4793-3p hsa-miR-4797-5p hsa-miR-483-5p hsa-miR-484 hsa-miR-5000-5p hsa-miR-500a-3p hsa-miR-5011-5p hsa-miR-504-3p
hsa-miR-505-5p hsa-miR-507 hsa-miR-508-5p hsa-miR-5088-3p hsa-miR-5089-5p hsa-miR-5100 hsa-miR-512-3p hsa-miR-5186 hsa-miR-5187-5p hsa-miR-5189-5p hsa-miR-519d-3p hsa-miR-520a-3p hsa-miR-520b-3p hsa-miR-520c-3p hsa-miR-520d-3p hsa-miR-520e-3p hsa-miR-526b-3p hsa-miR-532-3p hsa-miR-541-5p hsa-miR-545-3p hsa-miR-548aj-5p hsa-miR-548av-5p hsa-miR-548aw hsa-miR-548c-3p hsa-miR-548f-5p
hsa-miR-548g-5p hsa-miR-548k hsa-miR-548s hsa-miR-548u hsa-miR-548x-5p hsa-miR-557 hsa-miR-5582-5p hsa-miR-5586-3p hsa-miR-5589-5p hsa-miR-564 hsa-miR-5692a hsa-miR-5692b hsa-miR-5692c hsa-miR-5693 hsa-miR-5698 hsa-miR-580-5p hsa-miR-588 hsa-miR-590-3p hsa-miR-6073 hsa-miR-612 hsa-miR-619-5p hsa-miR-632 hsa-miR-635 hsa-miR-642a-5p hsa-miR-646
hsa-miR-6499-3p hsa-miR-6500-3p hsa-miR-6501-5p hsa-miR-6506-5p hsa-miR-6512-3p hsa-miR-6514-3p hsa-miR-6514-5p hsa-miR-654-3p hsa-miR-661 hsa-miR-6715b-5p hsa-miR-6720-5p hsa-miR-6727-3p hsa-miR-6728-5p hsa-miR-6741-3p hsa-miR-6742-3p hsa-miR-6746-5p hsa-miR-6747-3p hsa-miR-6757-3p hsa-miR-6761-5p hsa-miR-6771-3p hsa-miR-6771-5p hsa-miR-6774-5p hsa-miR-6778-3p hsa-miR-6783-3p hsa-miR-6794-3p
hsa-miR-6804-3p hsa-miR-6807-3p hsa-miR-6807-5p hsa-miR-6811-3p hsa-miR-6847-3p hsa-miR-6849-3p hsa-miR-6852-5p hsa-miR-6858-3p hsa-miR-6860 hsa-miR-6874-5p hsa-miR-6884-3p hsa-miR-6888-3p hsa-miR-6892-3p hsa-miR-6895-5p hsa-miR-7157-5p hsa-miR-7160-5p hsa-miR-7161-5p hsa-miR-744-3p hsa-miR-759 hsa-miR-760 hsa-miR-766-3p hsa-miR-769-3p hsa-miR-7703 hsa-miR-7845-5p hsa-miR-7855-5p
hsa-miR-7977 hsa-miR-8054 hsa-miR-8063 hsa-miR-8064 hsa-miR-8082 hsa-miR-8485 hsa-miR-876-3p hsa-miR-877-3p hsa-miR-889-5p hsa-miR-891a-3p hsa-miR-9-5p hsa-miR-93-5p hsa-miR-939-3p

microRNA set: protein insertion into ER membrane by stop-transfer membrane-anchor sequence (GO:0045050)
